protein localization to cell leading edge
Danio rerio, Gene Ontology annotations

A process in which a protein is transported to, or maintained in, a location within a cell leading edge.

Identifier: GO:1902463
Synonyms: protein localisation in cell leading edge; protein localisation to cell leading edge; protein localization in cell leading edge
Parent terms: is a intracellular protein localization
Aspect: biological process
Evidence codes: ISS sequence or structural similarity

Genes annotated directly (1):
- rab13 (RAB13, member RAS oncogene family): involved in, ISS
